Organism: Homo sapiens
Source: Alliance of Genome Resources disease annotations
Evidence codes: IAGP association of genotype and phenotype

Associated genes (1):
- EYA4 (EYA transcriptional coactivator and phosphatase 4): implicated, IAGP

Disease: dilated cardiomyopathy 1J
A dilated cardiomyopathy that has material basis in mutation in the EYA4 gene on chromosome 6q23.2.
Identifier: DOID:0110440
Synonyms: CMD1J; dilated cardiomyopathy with sensorineural hearing loss, autosomal dominant; neurosensory deafness with dilated cardiomyopathy; neurosensory hearing loss with dilated cardiomyopathy; sensorineural deafness with dilated cardiomyopathy; sensorineural hearing loss with dilated cardiomyopathy
Parent terms: is a monogenic disease; is a sensorineural hearing loss; is a dilated cardiomyopathy
